Organism: Homo sapiens
Source: ChEA3 tissue library, colon
Content: genes co-expressed with the factor in samples of this tissue

Co-expressed genes (300):
MIR1199, NGEF, PWWP2B, MCRIP2, PRR15, IL17RE, HR, ZBTB7C, AIFM3, TTC38, PLEKHJ1, TMEM125, C6orf136, ENTPD6, CBLC, RXFP4, EPN3, BICDL2, CES3, MPST, AC009014.3, MMP28, CKMT1B, TPRN, PGAP3,
ASL, TST, GRTP1, INAVA, TMC4, SNORC, ATG4D, NEU4, CLDN3, CPTP, GATA6, STAP2, TMCO4, COMTD1, ARHGEF16, GPT, SPR, FXYD3, PPP1R14D, COX5B, CRB3, SMAGP, HSD11B2, CC2D1A, INPP5J,
AP1M2, ANO7, DHRS11, RAB25, OSBPL7, NEURL1, URAD, ITPKA, TMEM54, ACADS, ETHE1, PLEKHG6, CASP6, NOXA1, LDHD, PXMP2, RILP, C8orf82, TCEA3, CRYL1, KRTCAP3, NSUN7, ELMO3, NDUFA10, MOGAT2,
PPP1R1B, TJP3, PIGZ, AJM1, RAB40C, COX5A, ERN2, PRRG2, DQX1, FUT6, HDHD3, IMPA2, KLC4, GPR39, YBX2, FOXD2, BDH1, CA12, NDUFV1, ME3, GPRC5C, PROM2, CHCHD10, COQ9, FHIP1B,
CRACR2B, EPS8L3, PRSS8, CISD3, ESRP2, EXD3, SLC67A1, SLC67A1-AS, CEBPA, EPHA10, TTLL6, EIF4EBP3, UQCRFS1, HNF1B, CES2, FAM3D, H2AJ, GPR35, COXFA4L3, NDUFS3, LAD1, PPCS, SLC25A10, SCAP, TMEM141,
SNX7, C1orf226, HNF1A, PPP1R16A, TMEM82, HSBP1L1, NDUFS2, GIPC1, BLOC1S1, ENTPD8, ACO2, SPINT1, CNKSR1, ASB13, ABHD11, ANKS4B, DLG3, ANKRD9, MKRN1, AFG3L2, SLC39A5, PGCKA1, PGM1, VSIG2, TNK1,
OTOP2, AMN, TMEM184A, LLGL2, ADH1C, ERBB3, BAD, PYM1, CLCN2, ENTPD5, USH1C, GRHL2, PICK1, ITM2C, TRPM4, DOK4, PKP3, KDF1, TSPAN15, SLC33A2, HDAC11, PLCD1, FUT3, SH3GLB2, CACFD1,
NXPE4, PPFIBP2, SACK1E, TTC22, ZNF787, PPP1R36, KLF5, SCAMP2, NDUFA1, ECSIT, DBNDD2, SPHK2, EPHX2, VDR, BAIAP2L2, VIPR1, RAB40B, GPRIN2, RASSF7, FRMD1, PHGR1, ADAP1, EPS8L2, PRKCZ, HSD17B8,
CDC42EP5, SGK2, SHROOM1, DDC, GDPD3, ISX, SELENBP1, TMEM53, RBBP8NL, ZBTB7B, STARD10, CYP4F12, VILL, CWH43, ZFYVE19, TUSC1, CCNI2, PRR5L, TRIM3, NHERF4, CCDC61, SERINC2, CAMSAP3, MESP2, DDT,
TMPRSS4, SLC6A7, IL20RA, BCAT2, GORASP1, SOWAHB, MAMDC4, GPR15LG, FAHD1, SEMA6A, FOXA3, B3GNT3, SPINT2, RAPGEFL1, PHF7, PCCA, CLTB, GJB1, ELF3, ALDH2, RFLNA, ATP5F1C, TMEM171, MPND, ZG16,
POU2AF3, FH, MVP, RDH5, FAM234A, MTRES1, FCGRT, PKIB, LRRC26, UNC13B, QARS, CPT2, PTK6, NUDT16L1, DMRT2, UQCRQ, BCL2L14, CAPN13, BCAS1, MRPL41, FAAH, RABEP2, FABP1, MIGA2, MESP1,
URGCP, HACL2, SMIM19, DTX2, ACSF2, KAZALD1, CA7, CLDN23, UQCRC1, AKR7L, EYA2, COA3, SLC39A4, HOXA3, CDX2, OAF, B3GNT8, ENDOG, TSTD1, ZDHHC12, NR2F6, POLR2H, ID3, C9orf152, DECR2

Transcription factor: OVOL2 (ovo like zinc finger 2)
